Organism: Homo sapiens
Source: Harmonizome dataset NURSA Protein Complexes
Set type: protein complex
Association: protein-protein complex associations by identification of protein in complex recovered using IP-MS
Measurement: protein complex by immuno-precipitation followed by mass spectrometry

Genes (29):
ACTB, CDK5, CLCF1, CUL1, DCD, DDB1, DLST, EXOSC4, FLNA, GSTP1, H4C1, HSP90AB1, HSPA1A, HSPA1L, HSPA5, HSPA8, RBBP4, RPL11, RPL7, RPLP2, RUVBL2, SKP1, SKP2, TOP2A, TOP2B,
TRIM21, TUBA1C, TUBB, UBQLN1

Set: BL8037 (SKP2)
